Organism: Arabidopsis thaliana
Source: Gene Ontology annotations
Aspect: biological process
Evidence codes: IEA electronic annotation

Genes annotated directly (2):
- PMT5 (polyol/monosaccharide transporter 5): involved in, IEA
- NIP6;1 (NOD26-like intrinsic protein 6;1): involved in, IEA

GO term: glycerol transmembrane transport
The directed movement of glycerol across a membrane. Glycerol is 1,2,3-propanetriol, a sweet, hygroscopic, viscous liquid, widely distributed in nature as a constituent of many lipids.
Identifier: GO:0015793
Parent terms: is a polyol transmembrane transport; is a carbohydrate transmembrane transport
